Nomascus leucogenys: curated Gene Ontology annotations (part 4 of 4)
Source: UniProt-GOA
Evidence codes: ISS sequence or structural similarity

geranylgeranyl diphosphate reductase activity (molecular function, GO:0102067)
- LOC100604844: enables, ISS

growth factor activity (molecular function, GO:0008083)
- VEGFA: enables, ISS

guanyl-nucleotide exchange factor activity (molecular function, GO:0005085)
- ARHGEF15: enables, ISS

heparan sulfate binding (molecular function, GO:1904399)
- PPIA: enables, ISS

heparin binding (molecular function, GO:0008201)
- VEGFA: enables, ISS
- AOC1: enables, ISS
- CLEC3B: enables, ISS

hyaluronan synthase activity (molecular function, GO:0050501)
- HAS2: enables, ISS

hyaluronic acid binding (molecular function, GO:0005540)
- HYAL2: enables, ISS

hyaluronoglucuronidase activity (molecular function, GO:0033906)
- HYAL2: enables, ISS

hyalurononglucosaminidase activity (molecular function, GO:0004415)
- HYAL2: enables, ISS
- HYAL1: enables, ISS

identical protein binding (molecular function, GO:0042802)
- TGFB3: enables, ISS
- DPYSL3: enables, ISS
- MLC1: enables, ISS

insulin-like growth factor binding (molecular function, GO:0005520)
- IGF1R (Tyrosine-protein kinase receptor): enables, ISS

insulin-like growth factor receptor binding (molecular function, GO:0005159)
- INS: enables, ISS

integrin binding (molecular function, GO:0005178)
- PPIA: enables, ISS

intracellularly ATP-gated chloride channel activity (molecular function, GO:0005260)
- CFTR: enables, ISS

ketoreductase activity (molecular function, GO:0045703)
- LOC100604844: enables, ISS

ketosteroid monooxygenase activity (molecular function, GO:0047086)
- LOC100604844: enables, ISS

kinase activity (molecular function, GO:0016301)
- G1RVM1: enables, ISS

leukotriene-B4 20-monooxygenase activity (molecular function, GO:0050051)
- CYP4F11: enables, ISS

lipoprotein lipase activity (molecular function, GO:0004465)
- LPL: enables, ISS

metalloaminopeptidase activity (molecular function, GO:0070006)
- ENPEP: enables, ISS

metallodipeptidase activity (molecular function, GO:0070573)
- DPEP1: enables, ISS

metalloendopeptidase activity (molecular function, GO:0004222)
- MME: enables, ISS

metalloendopeptidase inhibitor activity (molecular function, GO:0008191)
- SPOCK1: enables, ISS

microfilament motor activity (molecular function, GO:0000146)
- MYO1B: enables, ISS

microtubule binding (molecular function, GO:0008017)
- CRIPT: enables, ISS
- GAS2L2: enables, ISS

modified amino acid binding (molecular function, GO:0072341)
- DPEP1: enables, ISS

molecular adaptor activity (molecular function, GO:0060090)
- CAPN3: enables, ISS

non-sequence-specific DNA binding, bending (molecular function, GO:0044378)
- HMGB1: enables, ISS
- HMGB2: enables, ISS

nuclear thyroid hormone receptor binding (molecular function, GO:0046966)
- MED1: enables, ISS

outward rectifier potassium channel activity (molecular function, GO:0015271)
- KCNK2: enables, ISS

oxidoreductase activity, acting on NAD(P)H, quinone or similar compound as acceptor (molecular function, GO:0016655)
- LOC100604844: enables, ISS

oxysterol binding (molecular function, GO:0008142)
- CAV1: enables, ISS

pattern recognition receptor activity (molecular function, GO:0038187)
- TRIM5: enables, ISS

peptidase activity (molecular function, GO:0008233)
- CAPN3: enables, ISS
- LOC100580732: enables, ISS

peptide binding (molecular function, GO:0042277)
- MME: enables, ISS

peptidyl-prolyl cis-trans isomerase activity (molecular function, GO:0003755)
- PPIA: enables, ISS

phosphatase activator activity (molecular function, GO:0019211)
- BMP2: enables, ISS

phosphatase binding (molecular function, GO:0019902)
- G1REP3: enables, ISS

phosphatidate cytidylyltransferase activity (molecular function, GO:0004605)
- CDS1: enables, ISS

phosphatidylcholine binding (molecular function, GO:0031210)
- RPE65: enables, ISS

phosphatidylinositol 3-kinase binding (molecular function, GO:0043548)
- G1R9T9: enables, ISS

phosphatidylinositol-3,4,5-trisphosphate binding (molecular function, GO:0005547)
- MYO1B: enables, ISS

phosphatidylinositol-3-phosphate phosphatase activity (molecular function, GO:0004438)
- MTMR1 (phosphatidylinositol-3,5-bisphosphate 3-phosphatase): enables, ISS

phosphatidylinositol-4,5-bisphosphate binding (molecular function, GO:0005546)
- MYO1B: enables, ISS

phosphatidylinositol-4,5-bisphosphate phospholipase C activity (molecular function, GO:0004435)
- PLCB1 (1-phosphatidylinositol 4,5-bisphosphate phosphodiesterase): enables, ISS

phosphatidylserine binding (molecular function, GO:0001786)
- RPE65: enables, ISS

phospholipase D activator activity (molecular function, GO:1990583)
- ARL1: enables, ISS

phospholipase activator activity (molecular function, GO:0016004)
- G1RVM1: enables, ISS

phospholipase binding (molecular function, GO:0043274)
- PLA2R1: enables, ISS

phospholipid binding (molecular function, GO:0005543)
- F3: enables, ISS

platelet-derived growth factor receptor binding (molecular function, GO:0005161)
- VEGFA: enables, ISS

potassium ion leak channel activity (molecular function, GO:0022841)
- KCNK2: enables, ISS

prostaglandin E receptor activity (molecular function, GO:0004957)
- PTGER4: enables, ISS

prostaglandin-I synthase activity (molecular function, GO:0008116)
- PTGIS: enables, ISS

protein binding (molecular function, GO:0005515)
- TGFB1: enables, ISS
- CRTAP: enables, ISS

protein domain specific binding (molecular function, GO:0019904)
- ANGEL1: enables, ISS

protein homodimerization activity (molecular function, GO:0042803)
- PTPRO: enables, ISS
- TGFB2: enables, ISS
- NRF1: enables, ISS

protein kinase activity (molecular function, GO:0004672)
- RIPK3: enables, ISS (part of necroptotic signaling pathway)
- G1RVM1: enables, ISS

protein kinase binding (molecular function, GO:0019901)
- LOC100600828: enables, ISS

protein serine/threonine kinase activity (molecular function, GO:0004674)
- RIPK3: enables, ISS

protein tyrosine kinase activator activity (molecular function, GO:0030296)
- LOC100600828: enables, ISS

protein tyrosine kinase activity (molecular function, GO:0004713)
- G1R9T9: enables, ISS

protein tyrosine phosphatase activity (molecular function, GO:0004725)
- PTPRO: enables, ISS

protein-containing complex binding (molecular function, GO:0044877)
- CRIPT: enables, ISS
- MLC1: enables, ISS

putrescine oxidase activity (molecular function, GO:0050232)
- AOC1: enables, ISS

receptor ligand activity (molecular function, GO:0048018)
- VEGFA: enables, ISS

receptor signaling protein tyrosine kinase inhibitor activity (molecular function, GO:0030294)
- HYAL2: enables, ISS

retinal dehydrogenase (NAD+) activity (molecular function, GO:0001758)
- LOC100604844: enables, ISS

serine-type endopeptidase activity (molecular function, GO:0004252)
- CTSH: enables, ISS

serine-type peptidase activity (molecular function, GO:0008236)
- HPN: enables, ISS

signaling receptor activity (molecular function, GO:0038023)
- PLA2R1: enables, ISS

signaling receptor binding (molecular function, GO:0005102)
- TGFB2: enables, ISS

signaling receptor complex adaptor activity (molecular function, GO:0030159)
- G1REP3: enables, ISS

small GTPase binding (molecular function, GO:0031267)
- ATP6AP1: enables, ISS

sodium channel regulator activity (molecular function, GO:0017080)
- GPLD1: enables, ISS

sodium ion binding (molecular function, GO:0031402)
- CAPN3: enables, ISS

solute:inorganic anion antiporter activity (molecular function, GO:0005452)
- SLC22A6: enables, ISS

structural constituent of muscle (molecular function, GO:0008307)
- CAPN3: enables, ISS

supercoiled DNA binding (molecular function, GO:0097100)
- HMGB1: enables, ISS
- HMGB2: enables, ISS

testosterone dehydrogenase (NADP+) activity (molecular function, GO:0047045)
- LOC100604844: enables, ISS

thyroid hormone binding (molecular function, GO:0070324)
- CTSH: enables, ISS

titin binding (molecular function, GO:0031432)
- CAPN3: enables, ISS

transcription coactivator activity (molecular function, GO:0003713)
- MED1: enables, ISS
- PPARGC1A: enables, ISS

transcription coregulator activity (molecular function, GO:0003712)
- MED1: enables, ISS

transcription corepressor activity (molecular function, GO:0003714)
- MED1: enables, ISS
- HDAC3 (Histone deacetylase 3): enables, ISS

transforming growth factor beta binding (molecular function, GO:0050431)
- TGFBR1: enables, ISS
- TGFB3: enables, ISS

transforming growth factor beta receptor activity, type I (molecular function, GO:0005025)
- TGFBR1: enables, ISS

transforming growth factor beta receptor binding (molecular function, GO:0005160)
- TGFB2: enables, ISS

transmembrane receptor protein tyrosine phosphatase activity (molecular function, GO:0005001)
- PTPRM: enables, ISS

transmembrane transporter activity (molecular function, GO:0022857)
- SLC22A6: enables, ISS

tropomyosin binding (molecular function, GO:0005523)
- TNNT2: enables, ISS

troponin C binding (molecular function, GO:0030172)
- TNNT2: enables, ISS

troponin I binding (molecular function, GO:0031013)
- TNNT2: enables, ISS

type I transforming growth factor beta receptor binding (molecular function, GO:0034713)
- TGFB1: enables, ISS
- TGFB3: enables, ISS

type II activin receptor binding (molecular function, GO:0070699)
- G1REP3: enables, ISS

type II transforming growth factor beta receptor binding (molecular function, GO:0005114)
- TGFB1: enables, ISS
- TGFB3: enables, ISS
- TGFB2: enables, ISS

type III transforming growth factor beta receptor binding (molecular function, GO:0034714)
- TGFB1: enables, ISS
- TGFB3: enables, ISS
- TGFB2: enables, ISS

ubiquitin-protein transferase activity (molecular function, GO:0004842)
- TRIM5: enables, ISS

vascular endothelial growth factor receptor 1 binding (molecular function, GO:0043183)
- VEGFA: enables, ISS

vascular endothelial growth factor receptor 2 binding (molecular function, GO:0043184)
- VEGFA: enables, ISS

vascular endothelial growth factor receptor binding (molecular function, GO:0005172)
- VEGFA: enables, ISS

virus receptor activity (molecular function, GO:0001618)
- HYAL2: enables, ISS
- HYAL1: NOT enables, ISS in interaction with taxon 11746

zinc ion binding (molecular function, GO:0008270)
- MME: enables, ISS
- DPEP1: enables, ISS
- TES: enables, ISS

FAR/SIP/STRIPAK complex (cellular component, GO:0090443)
- CTTNBP2 (Cortactin-binding protein 2): part of, ISS

Golgi apparatus (cellular component, GO:0005794)
- ARL1: located in, ISS

P-body (cellular component, GO:0000932)
- TRIM5: located in, ISS

PML body (cellular component, GO:0016605)
- Q15JD7: located in, ISS

T-tubule (cellular component, GO:0030315)
- CAPN3: located in, ISS

Z disc (cellular component, GO:0030018)
- CAPN3: located in, ISS
- NEBL: located in, ISS

actin cytoskeleton (cellular component, GO:0015629)
- IQGAP1 (Ras GTPase-activating-like protein IQGAP1): colocalizes with, ISS (part of neuron)

actin filament (cellular component, GO:0005884)
- AIF1: colocalizes with, ISS

adherens junction (cellular component, GO:0005912)
- AHI1: located in, ISS
- PTPRM: located in, ISS

alveolar lamellar body (cellular component, GO:0097208)
- LOC100580732: located in, ISS
- CTSH: located in, ISS

apical part of cell (cellular component, GO:0045177)
- DPEP1: located in, ISS

apical plasma membrane (cellular component, GO:0016324)
- PTPRO: located in, ISS
- CD34: located in, ISS
- CYP4F11: located in, ISS
- HYAL2: located in, ISS
- CFTR: located in, ISS

axon (cellular component, GO:0030424)
- MME: located in, ISS
- PRSS12: located in, ISS

basal plasma membrane (cellular component, GO:0009925)
- CD34: located in, ISS
- TACSTD2: located in, ISS

basement membrane (cellular component, GO:0005604)
- COL4A4: located in, ISS

basolateral plasma membrane (cellular component, GO:0016323)
- MLC1: located in, ISS
- SLC22A6: located in, ISS

bicellular tight junction (cellular component, GO:0005923)
- AOC1: located in, ISS
- G1REP3: located in, ISS

blood microparticle (cellular component, GO:0072562)
- TGFB1: located in, ISS

brush border (cellular component, GO:0005903)
- MME: located in, ISS
- MYO1B: located in, ISS

caveola (cellular component, GO:0005901)
- CAV1: located in, ISS
- MLC1: located in, ISS
- PTGIS: located in, ISS

cell body (cellular component, GO:0044297)
- ACTA2: located in, ISS (part of mesenchymal stem cell)
- ACTC1: located in, ISS (part of mesenchymal stem cell)
- DPYSL3: located in, ISS
- ACTG2: located in, ISS (part of mesenchymal stem cell)

cell periphery (cellular component, GO:0071944)
- MYO1B: located in, ISS

cell surface (cellular component, GO:0009986)
- VEGFA: located in, ISS
- TGFB1: located in, ISS
- RAMP2: located in, ISS
- F3: located in, ISS
- LOC100600828: located in, ISS
- HPN: located in, ISS
- BMP2: located in, ISS

cell-cell contact zone (cellular component, GO:0044291)
- PKP4: colocalizes with, ISS

cell-cell junction (cellular component, GO:0005911)
- AHI1: located in, ISS
- HPN: located in, ISS (part of spiral ganglion neuron)
- PKP4: located in, ISS

centriole (cellular component, GO:0005814)
- AHI1: located in, ISS

centrosome (cellular component, GO:0005813)
- AHI1: located in, ISS

chromatin (cellular component, GO:0000785)
- HMGB1: located in, ISS
- HMGB2: located in, ISS

ciliary basal body (cellular component, GO:0036064)
- AHI1: located in, ISS

cilium (cellular component, GO:0005929)
- AHI1: located in, ISS

cis-Golgi network (cellular component, GO:0005801)
- ANGEL1: located in, ISS
- GOLGA2 (Golgin subfamily A conserved domain-containing protein): located in, ISS

clathrin-coated vesicle (cellular component, GO:0030136)
- MLC1: NOT located in, ISS

collagen type IV trimer (cellular component, GO:0005587)
- COL4A4: part of, ISS

cytoplasm (cellular component, GO:0005737)
- ARL1: located in, ISS
- TFE3: located in, ISS
- EIF2S1 (Eukaryotic translation initiation factor 2 subunit 1): located in, ISS
- VEGFA: located in, ISS
- CAPN3: located in, ISS
- TGFB1: located in, ISS
- RAMP2: located in, ISS
- MME: located in, ISS
- ARHGEF15: located in, ISS
- G1RVM1: located in, ISS
- CD34: located in, ISS
- AIF1: located in, ISS
- MTMR1: located in, ISS
- ACTA2: located in, ISS (part of mesenchymal stem cell)
- CYP4F11: located in, ISS
- GAS2L2: located in, ISS
- FNIP2: located in, ISS
- SPOCK1: located in, ISS
- CAV1: located in, ISS
- ACTC1: located in, ISS (part of mesenchymal stem cell)
- TRIM5: located in, ISS
- FNIP1: located in, ISS
- G1REP3: located in, ISS
- MYO1B: located in, ISS
- LOC100604844: located in, ISS
- HPN: located in, ISS
- ACTG2: located in, ISS (part of mesenchymal stem cell)
- CHI3L1: located in, ISS
- MLC1: located in, ISS
- LOC100602573: located in, ISS
- STAT1: located in, ISS
- GPLD1: located in, ISS
- HMGB2: located in, ISS
- CLEC3B: located in, ISS
- TES: located in, ISS
- PPIA: located in, ISS
- PKP4: located in, ISS

cytoplasmic ribonucleoprotein granule (cellular component, GO:0036464)
- TRIM5: located in, ISS

cytoplasmic side of plasma membrane (cellular component, GO:0009898)
- PKP4: located in, ISS

cytoplasmic vesicle (cellular component, GO:0031410)
- HYAL2: located in, ISS
- HYAL1: located in, ISS
- MLC1: located in, ISS

cytoskeleton (cellular component, GO:0005856)
- ACTG1 (Actin gamma 1): located in, ISS
- PKP4: located in, ISS

cytosol (cellular component, GO:0005829)
- CAPN3: located in, ISS
- RIPK3: located in, ISS
- G1RVM1: located in, ISS
- ANGEL1: located in, ISS
- AIF1: located in, ISS
- HYAL2: located in, ISS
- DPYSL3: located in, ISS
- CTSH: located in, ISS
- PPIA: located in, ISS

cytosolic ribosome (cellular component, GO:0022626)
- APOD: located in, ISS

dendrite (cellular component, GO:0030425)
- CRIPT: located in, ISS
- MME: located in, ISS
- ARHGEF15: located in, ISS
- APOD: located in, ISS

dendritic shaft (cellular component, GO:0043198)
- CRIPT: located in, ISS

dendritic spine (cellular component, GO:0043197)
- CRIPT: located in, ISS
- PTPRO: located in, ISS
- CTTNBP2: located in, ISS

dense body (cellular component, GO:0097433)
- ACTG1: located in, ISS

desmosome (cellular component, GO:0030057)
- PKP4: located in, ISS

early endosome (cellular component, GO:0005769)
- CFTR: located in, ISS
- MLC1: located in, ISS

early endosome membrane (cellular component, GO:0031901)
- CFTR: located in, ISS

endocytic vesicle (cellular component, GO:0030139)
- HYAL2: located in, ISS

endoplasmic reticulum (cellular component, GO:0005783)
- ANGEL1: located in, ISS
- CDS1: located in, ISS
- CHI3L1: located in, ISS
- MLC1: located in, ISS
- PTGIS: located in, ISS

endoplasmic reticulum membrane (cellular component, GO:0005789)
- G1R9T9: located in, ISS
- CANX (Calnexin): located in, ISS
- CDS1: located in, ISS
- CFTR: located in, ISS
- HPN: located in, ISS

endosome (cellular component, GO:0005768)
- CAV1: located in, ISS
- MLC1: located in, ISS

exocytic vesicle (cellular component, GO:0070382)
- DPYSL3: colocalizes with, ISS

external side of plasma membrane (cellular component, GO:0009897)
- CD34: located in, ISS
- CCR5: located in, ISS

extracellular matrix (cellular component, GO:0031012)
- F3: located in, ISS
- TGFB3: located in, ISS
- TGFB2: located in, ISS
- GPLD1: located in, ISS

extracellular region (cellular component, GO:0005576)
- CAMP: located in, ISS
- VEGFA: located in, ISS
- TGFB1: located in, ISS
- INS: located in, ISS
- F3: located in, ISS
- G1RVM1: located in, ISS
- LOC100580732: located in, ISS
- APOD: located in, ISS
- HYAL1: located in, ISS
- AOC1: located in, ISS
- SPOCK1: located in, ISS
- IBSP: located in, ISS
- WNT2 (Protein Wnt-2): located in, ISS
- DPYSL3: located in, ISS
- TGFB2: located in, ISS
- CHI3L1: located in, ISS
- CTSH: located in, ISS
- GPLD1: located in, ISS
- HMGB2: located in, ISS
- CLEC3B: located in, ISS
- PPIA: located in, ISS

filamentous actin (cellular component, GO:0031941)
- DPYSL3: part of, ISS

filopodium (cellular component, GO:0030175)
- ACTA2: located in, ISS (part of mesenchymal stem cell)
- ACTC1: located in, ISS (part of mesenchymal stem cell)
- MYO1B: located in, ISS
- ACTG2: located in, ISS (part of mesenchymal stem cell)

focal adhesion (cellular component, GO:0005925)
- GSN: colocalizes with, ISS
- ACTG1: located in, ISS

glomerular endothelium fenestra (cellular component, GO:0036053)
- CD34: part of, ISS

granular component (cellular component, GO:0001652)
- CLEC3B: located in, ISS

growth cone (cellular component, GO:0030426)
- DPYSL3: located in, ISS

hyaluranon cable (cellular component, GO:0036117)
- HYAL1: located in, ISS

intercellular bridge (cellular component, GO:0045171)
- CD34: located in, ISS

intracellular membrane-bounded organelle (cellular component, GO:0043231)
- CYP4F11: located in, ISS

lamellipodium (cellular component, GO:0030027)
- AIF1: located in, ISS
- ACTA2: located in, ISS (part of mesenchymal stem cell)
- ACTC1: located in, ISS (part of mesenchymal stem cell)
- DPYSL3: located in, ISS
- ACTG2: located in, ISS (part of mesenchymal stem cell)
- PTPRM: located in, ISS

lateral plasma membrane (cellular component, GO:0016328)
- PTPRO: located in, ISS
- TACSTD2: located in, ISS

lysosome (cellular component, GO:0005764)
- LOC100580732: located in, ISS
- CD34: located in, ISS
- HYAL2: located in, ISS
- HYAL1: located in, ISS
- MLC1: located in, ISS
- CTSH: located in, ISS

mediator complex (cellular component, GO:0016592)
- MED1: part of, ISS

membrane (cellular component, GO:0016020)
- TGFBR1: located in, ISS
- CFTR: located in, ISS
- RPE65: located in, ISS
- LOC100600828: located in, ISS
- MLC1: located in, ISS

membrane raft (cellular component, GO:0045121)
- HYAL2: located in, ISS
- CAV1: located in, ISS
- LOC100600828: located in, ISS
- MLC1: located in, ISS

microtubule (cellular component, GO:0005874)
- GAS2L2: colocalizes with, ISS

microvillus (cellular component, GO:0005902)
- HYAL2: located in, ISS

midbody (cellular component, GO:0030496)
- PKP4: colocalizes with, ISS

mitochondrial inner membrane (cellular component, GO:0005743)
- MT-CYB (Cytochrome b): located in, ISS

mitotic spindle (cellular component, GO:0072686)
- PKP4: located in, ISS

myofibril (cellular component, GO:0030016)
- CAPN3: located in, ISS

myosin filament (cellular component, GO:0032982)
- ACTG2: located in, ISS

neuromuscular junction (cellular component, GO:0031594)
- F2R: located in, ISS
- SPOCK1: located in, ISS

neuron projection (cellular component, GO:0043005)
- IQGAP1: located in, ISS

neuron projection terminus (cellular component, GO:0044306)
- MME: located in, ISS

neuronal cell body (cellular component, GO:0043025)
- CRIPT: located in, ISS
- APOD: located in, ISS
- HPN: located in, ISS

node of Ranvier (cellular component, GO:0033268)
- SPOCK1: located in, ISS

non-motile cilium (cellular component, GO:0097730)
- AHI1: located in, ISS

nuclear envelope (cellular component, GO:0005635)
- G1R9T9: located in, ISS

nuclear membrane (cellular component, GO:0031965)
- HPN: colocalizes with, ISS

nucleolus (cellular component, GO:0005730)
- Q15JD7: located in, ISS
- MED1: located in, ISS
- STAT1: located in, ISS

nucleoplasm (cellular component, GO:0005654)
- Q15JD7: located in, ISS

nucleus (cellular component, GO:0005634)
- G1R9T9: located in, ISS
- TFE3: located in, ISS
- CAPN3: located in, ISS
- TGFB1: located in, ISS
- PROX1 (Prospero domain-containing protein): located in, ISS
- ANGEL1: located in, ISS
- AIF1: located in, ISS
- PDE2A: located in, ISS
- MED1: located in, ISS
- CFTR: located in, ISS
- TRIM5: located in, ISS
- G1REP3: located in, ISS
- LOC100604844: located in, ISS
- PPARGC1A: located in, ISS
- LOC100602573: located in, ISS
- STAT1: located in, ISS
- PTGIS: located in, ISS
- HMGB2: located in, ISS
- NRF1: located in, ISS
- PPIA: located in, ISS

perinuclear region of cytoplasm (cellular component, GO:0048471)
- ANGEL1: located in, ISS
- APOD: located in, ISS
- AANAT: located in, ISS
- CD34: located in, ISS
- PDE2A: located in, ISS
- HYAL2: located in, ISS
- G1REP3: located in, ISS
- MLC1: located in, ISS
- PTPRM: located in, ISS
- PKP4: located in, ISS

peroxisome (cellular component, GO:0005777)
- NUDT7: located in, ISS

phagocytic cup (cellular component, GO:0001891)
- AIF1: located in, ISS

pi-body (cellular component, GO:0071546)
- ASZ1: located in, ISS

plasma membrane (cellular component, GO:0005886)
- F2R: located in, ISS
- PTPRO: located in, ISS
- CAPN3: located in, ISS
- RAMP2: colocalizes with, ISS
- MME: located in, ISS
- PRSS12: located in, ISS
- IGF1R: located in, ISS
- CD34: located in, ISS
- CCR5: located in, ISS
- MTMR1: located in, ISS
- PDE2A: located in, ISS
- HYAL2: located in, ISS
- KCNK2: located in, ISS
- CFTR: located in, ISS
- FASLG (Tumor necrosis factor ligand superfamily member 6): located in, ISS
- DPEP1: located in, ISS
- AOC1: located in, ISS
- CAV1: located in, ISS
- G1REP3: located in, ISS
- MYO1B: located in, ISS
- ACTG1: located in, ISS
- HPN: located in, ISS
- PLA2R1: located in, ISS
- MLC1: located in, ISS
- SLC22A6: located in, ISS
- PKP4: located in, ISS
- PRKCA (Protein kinase C): located in, ISS

postsynaptic density (cellular component, GO:0014069)
- CRIPT: located in, ISS
- G1REP3: located in, ISS

postsynaptic membrane (cellular component, GO:0045211)
- F2R: located in, ISS

protein-containing complex (cellular component, GO:0032991)
- CAPN3: part of, ISS
- CRTAP: part of, ISS

pseudopodium (cellular component, GO:0031143)
- F2RL1: located in, ISS

recycling endosome (cellular component, GO:0055037)
- MLC1: located in, ISS

recycling endosome membrane (cellular component, GO:0055038)
- CFTR: located in, ISS

ripoptosome (cellular component, GO:0097342)
- FADD: part of, ISS
- CASP8: part of, ISS

ruffle membrane (cellular component, GO:0032587)
- AIF1: colocalizes with, ISS

sarcoplasm (cellular component, GO:0016528)
- SPOCK1: located in, ISS

secretory granule (cellular component, GO:0030141)
- VEGFA: located in, ISS

signaling receptor complex (cellular component, GO:0043235)
- RAMP2: part of, ISS

slit diaphragm (cellular component, GO:0036057)
- G1REP3: located in, ISS

spindle midzone (cellular component, GO:0051233)
- PKP4: located in, ISS

spindle pole (cellular component, GO:0000922)
- PKP4: located in, ISS

stress fiber (cellular component, GO:0001725)
- GAS2L2: colocalizes with, ISS
- NEBL: located in, ISS

striated muscle thin filament (cellular component, GO:0005865)
- TNNT2: located in, ISS

synapse (cellular component, GO:0045202)
- MME: located in, ISS
- G1REP3: located in, ISS

synaptic vesicle (cellular component, GO:0008021)
- MME: located in, ISS

trans-Golgi network (cellular component, GO:0005802)
- ARL1: located in, ISS

troponin complex (cellular component, GO:0005861)
- TNNT2: part of, ISS

vesicle (cellular component, GO:0031982)
- CAMP: located in, ISS
- IBSP: located in, ISS
